Organism: Xenopus tropicalis
Source: Gene Ontology annotations
Aspect: cellular component
Evidence codes: IBA biological aspect of ancestor

Genes annotated directly (1):
- fcer1g: part of, IBA

GO term: Fc-epsilon receptor I complex
A protein complex composed of an Fc-epsilon RI alpha chain and an Fc-epsilon RI gamma chain dimer with or without an Fc-episilon RI beta chain and additional signaling components. The complex functions primarily as an activating receptor for IgE.
Identifier: GO:0032998
Synonyms: FceRI complex
Parent terms: is a Fc receptor complex
